Organism: Homo sapiens
Source: Harmonizome dataset COSMIC Cell Line Gene Mutation Profiles
Set type: cell line
Association: gene-cell line associations by mutation of gene in cell line
Measurement: gene mutation by data aggregation

Genes (815):
MYB, GJA5, MICAL3, ZC3H4, CLCC1, FCRL6, UGGT1, ADSL, SENP5, BDNF, MUC5B, IQSEC3, SLC12A7, MTUS1, TRAPPC8, TAF4B, MSH4, SLK, SURF6, OR2G3, RPAP1, GSTA2, TNNI2, LIPN, ATP13A5,
POLR1C, PIAS3, MAPK11, KLHL4, SERPINI1, SZT2, CCDC73, RASAL3, ITGB8, BAX, ZC3HAV1, CT45A5, SYT7, ADAM17, ZNF318, DNAH6, POLK, H2BW1, EYS, PLCL1, CACNA1H, UTS2B, PRAMEF2, KRT8P11, SRPK1,
PPFIA4, LAPTM4B, PODXL2, HYDIN, FYCO1, PTPRH, MAPK8IP1, SIGLEC10, RXFP3, THBS3, CENPC, EMC2, PPWD1, CNST, CHD3, PHF10, STK39, NOMO1, POU5F2, TLE1, ALDH9A1, SLC39A7, POLR1H, DSCAML1, TLCD4,
TNXB, USP34, AK9, MMP27, GLRX3, WDR88, ORM2, GALNT8, TRIB3, MYO10, GCDH, MNS1, OR51I2, SLC16A11, DSCAM, N4BP2, SLC25A12, PSMB7, CMIP, EIF3A, ZNF789, NDST4, METTL18, SIRPD, ZNF449,
OR2T10, SLC4A9, TNS2, FBN2, SRGAP3, NFATC1, ROBO3, KDM4C, OR4C3, NUMA1, ASCC3, NUDT4, SLC38A8, MSANTD4, FOXC2, NEDD4, ASF1A, AMER2, DUSP26, OR5D3, MEP1B, USH2A, ZDHHC3, TRDN, RUSC1,
CASKIN2, SEC62, NCR2, EPHA10, VRTN, OR5M3, MYBPC2, OR1A1, NAV3, FAM47C, TSSK2, GLRA1, GPR139, BMPER, ITPR2, ANKFY1, PEAK1, OR10Q1, CHD6, SMAD3, ECT2, SLC38A11, OR4K5, BCLAF1, FRG1,
OR4N4, TNC, B3GALT1, CACNB1, ATXN7L2, IRX2, MUC17, USP18, SLC2A5, SLC35D1, PDZRN4, ZMYND8, APBA1, NCALD, KIAA1958, ZNF563, ABCA12, NYNRIN, TTLL9, SRPK2, OR51M1, RYR2, ZNF606, KIF26B, OR7G3,
GALNT6, SDK1, PUDP, GTPBP3, ADAMTS19, CEP57, STRADA, PSMD11, ZNF451, POTED, PKD1, FAM135B, OR1L6, OR13C8, ADAM18, MYO9B, CPZ, MYBPH, SLC39A1, RPL13, PXDNL, SLC8A1, USF2, PCSK5, ACSM1,
E2F7, SREBF1, UPK1A, PPDPF, JAG1, PDXDC2P-NPIPB14P, PHLDB1, CRYBG1, CSMD2, USP24, SAMD14, BSN, FAT2, CENPN, PNLDC1, FLNC, ZNF479, RYR3, CDH19, CREB5, SLC36A2, NCAN, TCHHL1, MTX3, MROH2B,
MX2, GPRC6A, OFCC1, POTEC, KRTAP10-11, PLCB4, DOT1L, DNAI4, ZFR, DHX58, OTUD7B, DDX59, IGF2R, SCN1A, ERICH6, SPTBN2, PTH2R, PYDC1, WWC1, SKAP1, MYH14, TTPA, WNT9B, FEM1B, ITGB1,
PPP1R12C, COL1A2, TET1, LRRC59, NLRP2, ILK, BSPRY, CFAP46, ZMYM1, DCAF4L2, CLDN18, TMC2, ADCY10, ZFHX4, ATG2A, ITGAL, ELP4, IFITM2, GLIS3, JMJD7-PLA2G4B, OR8H2, FCRL2, WNT2B, EEF1D, OR52E8,
PHF1, MTNR1B, ZNF235, ZNF124, WWOX, ZNF689, HOXA3, DNAH11, CCDC93, MAGEC3, DIAPH3, PRKDC, CASS4, TLN2, TREM2, LAMA2, FDPS, XRRA1, GATB, CFAP251, FBN1, SLC25A4, SP9, GLB1L, NUDCD1,
INTS1, AJUBA, PCNX1, ZIM2, RHBG, SLC52A2, KCNH1, ANLN, ADGRB2, HLA-DRB1, FLG, ZNF804B, VIRMA, PCDHGA1, BBS2, RSPH10B, MUC4, PAPPA2, TULP2, PTPRO, RXFP2, SIGLEC12, STARD9, FAM182B, GRIK4,
FPGT, RFPL4A, NEB, SNX32, MAGI2, ELAVL3, ADCY9, ARPC1B, COL6A6, DDX19B, REV1, PRDM5, PELP1, GLT8D2, STAG2, OR52L1, MMP16, PLA2G2C, EXT1, RANBP3, KIF17, CATSPERT, ANO4, IGSF3, MAML1,
BAAT, HLA-C, ZNF670, ADAMTSL2, PLCB2, MYPN, SLC13A2, LILRB5, ARHGEF17, GUCY2C, DNM2, GABRA2, ACSS1, GTPBP8, ESRP2, CD36, BLTP3B, PIGR, GPR155, INTS8, PLD4, SNX22, ZNF518B, MAST4, LAP3,
LMTK3, GIMAP4, MYH1, ITGA11, PPP2R2B, PEG3, ZNF536, SIM1, WDR55, TM4SF5, ELMO3, LSM14A, CYP3A4, SPEG, PFKFB4, BRINP2, POMT1, ZNF486, TRRAP, PXT1, TP53, ERVW-1, CTRL, TUBE1, CDKN2A,
BRCA2, LRRC25, BAG6, FDXR, TPTE2, MAPKBP1, UNKL, HRAS, SSC4D, RSPH4A, LCN12, OC90, AP1B1, MYBL2, KCNJ12, KRTAP13-2, KIF21A, CLMN, EPHA5, DNAJB2, DPEP2, PNPLA6, CSMD3, KDM8, CHPT1,
CACNA1B, C6, CACNG8, CEACAM5, FMO5, DPP4, CPB2, GPR142, NEUROD4, TAF1, PCDHA1, PDE4DIP, ABHD12, PDPK1, RRM1, BTNL3, OR2L1P, OCA2, SV2B, ITGA8, RHOC, SATL1, ZNF529, PLPPR1, L3MBTL1,
EDN3, OLFML2B, MYOM3, GPC6, NUF2, LILRA1, NECTIN2, MYOC, SLC4A10, DENND1B, NOS3, PKP1, SCN3B, OR5B12, STARD3, BACH2, PPP2R1B, MUC12, POM121L2, ANK2, RADIL, UBAP2L, FRY, MAMDC4, AJAP1,
ADGRL2, NLRC3, CEP295, SLC26A10P, HNRNPH2, ARHGAP31, CSPG5, NDRG4, COL4A6, DNAJB9, FNTB, ZNF707, INTS4, MUC5AC, GABARAPL1, HELZ2, CCSAP, ARMCX5, PHACTR3, SLC36A1, DDX42, CCDC40, NLRX1, ST8SIA2, NHERF4,
LINC00470, CD99L2, MAPKAP1, RELN, PARP4, SYT3, RAD23A, OR2T29, CD300C, ZFHX2, MUC16, UTP14A, FER1L6, DPP10, CIZ1, LRRK2, DRD3, SEC24C, ZSCAN5B, DSC1, MARVELD3, SLIT1, KIF2B, ABCC5, TIAM1,
MGAT4B, SURF1, GAL3ST3, ERI2, ACTC1, VWA3B, SAMD9, SORL1, MUC21, PVRIG, ST6GALNAC5, MSMO1, ZNF277, TBC1D4, CRB1, BTNL9, GIGYF1, SLC4A4, LRBA, RTEL1, MEGF8, LAMC3, BTN1A1, TENM4, IKZF2,
AADACL4, HCN4, ZNF446, PLXNA4, PRPF40A, COL7A1, ANKRD11, ZNF812P, TRAF7, ARMC5, SLCO5A1, RHOA, CPNE7, AKAP11, TAS1R2, FETUB, MUC6, ZFYVE9, DIP2C, NCKAP5, SBF1, HAS1, PCDH17, ZNF808, IGSF9,
ESRRA, AMPD1, CCDC126, KSR2, ABTB1, HNRNPCL1, SEC16A, DNMT3L, PPP6C, CHORDC1, GPT, PLPPR4, OR52B4, OR5B2, ALPL, PRRX1, MUCL3, DAAM2, POTEB, HERC1, BCAR1, CCT6B, ARHGEF11, ALOXE3, KIF1B,
TACC2, FAM180B, TNS3, PML, POM121L4P, GRIK5, CYP4F3, ANO7, MDN1, NFKBIZ, DGAT2, NRXN3, TGM3, MCCC1, DIP2A, SALL1, SLC9A7, RBFOX3, ADGRF1, ADGRG6, SYNE1, TPD52L1, SPIRE1, LRP1B, PIK3CA,
YBX1, ABCC8, POTEI, GPR151, ITPK1, HLX, KRTAP13-1, CD109, ST6GALNAC2, PEX5L, HLTF, HEATR3, SUN1, DEPDC5, LRRTM1, GIGYF2, LMTK1, SLC1A6, CHD8, CSNK2B, CBLB, MYOG, SIGLEC7, DNAH3, KRTAP5-7,
ZNF213, MAP2K3, RP1, DBH, SSTR5, COMP, EIF4G2, ACTL8, GREM2, KCNQ2, PSG6, ANO6, GPR27, ANO2, BMPR1A, ESR1, DENND2C, TTN, RBM15B, ZNF470, MIPEP, SLC17A3, ABCA13, PLCG1, ZNF665,
XIRP2, SPSB3, MYADM, RC3H2, DPP7, KMT2E, OR6C2, TNS1, POLR3K, OR5H15, ZNF831, VSTM1, KCNK13, ALDH1L1, RTF1, FAM27E5, LRRC15, ABCA8, BATF2, CENPB, NOD2, TBC1D2B, FREM2, CILP2, MFRP,
KIAA1671, PCGF6, DENND5B, EFNA5, NLRC4, DNMT3B, ARL14, SH3BGRL2, MYO1G, OSBPL7, FAM193B, EIF4G3, TMEM232, COL8A1, H3-5, SULT2B1, BCL7C, SULF1, NR3C2, TNR, CFAP44, MATN2, ABCC11, LEPR, HHAT,
ZNF253, OR10K1, NAPRT, SLC22A7, TNRC6A, MROH1, HERC2, CA1, PRAMEF1, PLCL2, HIVEP2, DOP1B, OR5P3, TMEM131, ALG5, SMARCD1, DES, VARS2, PHYHIP, DNASE2B, TDRD5, NLRP8, NKAIN2, OR5M8, OTOF,
GLYAT, CWF19L2, RLF, MAP10, HMGCLL1, FKBP15, PTCH1, NISCH, KNTC1, AKAP13, MED24, ATP2B3, PNLIP, HSF1, LILRB1, OR51A4, COL22A1, NEU4, TPSD1, SLFN5, ZMYM3, RNF151, TBC1D15, PSD3, ACP5,
MOAP1, MACF1, ANKRD62, OR2T11, SLC38A7, LAMA3, KHDRBS2, KLHL32, OR2M5, FBL, DNTTIP2, STYXL2, OR14K1, MIB2, NUP155, DCUN1D1, SACK1B, PCDHA6, FAT1, CYP11A1, TRPM1, CXCR6, PRNT, GFM1, DENND5A,
PLEKHG4, GOLGA8IP, NFATC2, ALDOA, FMN2, NDNF, TRPM2, OBI1, GOLGA2, ZNF34, DZIP1L, OTOP2, INO80E, EPB41L3, RYR1

Gene set: KNS-62
